Cell type: Natural killer cell, Blood
Species: Mus musculus
Database: CellMarker 2.0
Cell Ontology: CL:0000623
Papers: Simultaneous epitope and transcriptome measurement in single cells. Nature methods 2017 (PMID 28759029) | Spatial reconstruction of immune niches by combining photoactivatable reporters and scRNA-seq. Science (New York, N.Y.) 2017 (PMID 29217582) | Adventitial Cell Atlas of wt (Wild Type) and ApoE (Apolipoprotein E)-Deficient Mice Defined by Single-Cell RNA Sequencing. Arteriosclerosis, thrombosis, and vascular biology 2019 (PMID 30943771) | Heterogeneity of T Cells in Atherosclerosis Defined by Single-Cell RNA-Sequencing and Cytometry by Time of Flight. Arteriosclerosis, thrombosis, and vascular biology 2020 (PMID 33267666) | A road map from single-cell transcriptome to patient classification for the immune response to trauma. JCI insight 2020 (PMID 33320841)
Tissue: Blood
Condition: normal

Marker genes (9):
- Ccl5 (C-C motif chemokine ligand 5): single-cell sequencing (PMID 29217582)
- CD45RA: review (PMID 33267666)
- Cd8a (CD8 subunit alpha): single-cell sequencing (PMID 28759029)
- Fcgr3 (Fc receptor, IgG, low affinity III): reported as CD16; single-cell sequencing (PMID 28759029)
- Gzma (granzyme A): experiment (PMID 30943771)
- Gzmb (granzyme B): experiment (PMID 30943771)
- Klrb1c (killer cell lectin-like receptor subfamily B member 1C): experiment (PMID 30943771)
- Ncam1 (neural cell adhesion molecule 1): reported as CD56; review (PMID 33267666); single-cell sequencing (PMID 28759029)
- Nkg7 (natural killer cell group 7 sequence): experiment (PMID 33320841)
